# intrinsic component of mitochondrial outer membrane (GO:0031306)

Organism: Drosophila melanogaster
Source: FlyEnrichr library GO Cellular Component 2018
Set type: genes annotated to a Gene Ontology cellular component

Genes (10):
fzo, tomboy20, Miro, Mul1, Marf, CG5676, CG12511, Gdap1, Tom20, Fis1
